Structure: vocal folds
Species: Mus musculus
Database: Alliance of Genome Resources curated wild-type expression
Identifier: EMAPA:19181
Parent terms: part of larynx
Aspect: anatomical structure

Genes expressed here (3):
- Krt5 (keratin 5): (TS26, immunohistochemistry) PMID:33515576; (TS28, immunohistochemistry) PMID:33515576; 1 more
- Krt8 (keratin 8): (TS26, immunohistochemistry) PMID:33515576; (TS28, immunohistochemistry) PMID:33515576
- Yap1 (yes-associated protein 1): (TS28, immunohistochemistry) PMID:33515576; (TS26, immunohistochemistry) PMID:33515576; 1 more
